GO term: GMP salvage
Species: Caenorhabditis elegans
Database: Gene Ontology annotations
Description: Any process which produces guanosine monophosphate from derivatives of it, without de novo synthesis.
Identifier: GO:0032263
Parent terms: is a GMP biosynthetic process; is a purine ribonucleotide salvage
Aspect: biological process
Evidence codes: IBA biological aspect of ancestor

Genes annotated directly (1):
- hprt-1 (Hypoxanthine phosphoribosyltransferase): involved in, IBA
